Organism: Candida tropicalis MYA-3404
Source: Gene Ontology annotations
Aspect: biological process
Evidence codes: IEA electronic annotation

Genes annotated directly (3):
- CCH1 (Cch1p): acts upstream of or within, IEA
- HSP30 (Hsp30p): acts upstream of or within, IEA
- HSP31 (Hsp31p): acts upstream of or within, IEA

Further genes annotated to more specific terms (76):
- ALR1 (Mg(2+) transporter)
- ARR3 (Arr3p)
- ATX1 (copper metallochaperone)
- CCC2 (Cu(2+)-transporting P-type ATPase)
- CCS1 (copper chaperone)
- CNH1 (Cnh1p)
- COX17 (copper metallochaperone)
- CRP1 (Crp1p)
- CTR1 (high-affinity Cu transporter)
- CTR2 (low-affinity Cu transporter)
- CTRG_00430 (aminophospholipid-translocating P4-type ATPase)
- CTRG_00456 (uncharacterized protein)
- CTRG_00631 (uncharacterized protein)
- CTRG_01398 (putative acid anhydride hydrolase)
- CTRG_01409 (cation diffusion facilitator family transporter)
- CTRG_01411 (Zn(2+) transporter)
- CTRG_01413 (cation diffusion facilitator family transporter)
- CTRG_01741 (NRAMP family metal ion transporter)
- CTRG_01848 (uncharacterized protein)
- CTRG_01849 (uncharacterized protein)
- CTRG_01910 (uncharacterized protein)
- CTRG_01953 (uncharacterized protein)
- CTRG_02046 (uncharacterized protein)
- CTRG_02211 (Zn(2+) transporter)
- CTRG_02313 (uncharacterized protein)
- CTRG_02741 (uncharacterized protein)
- CTRG_02912 (uncharacterized protein)
- CTRG_03413 (uncharacterized protein)
- CTRG_03659 (divalent metal ion transporter)
- CTRG_03757 (copper transporter family protein)
- CTRG_03775 (metal cation transporter)
- CTRG_03909 (uncharacterized protein)
- CTRG_04037 (uncharacterized protein)
- CTRG_04499 (uncharacterized protein)
- CTRG_04696 (putative aminophospholipid-translocating P4-type ATPase)
- CTRG_04987 (uncharacterized protein)
- CTRG_04991
- CTRG_05269 (aminophospholipid-translocating P4-type ATPase)
- CTRG_05626 (aminophospholipid-translocating P4-type ATPase)
- CTRG_06184 (Mn(2+) transporter)
- ECM7 (Ecm7p)
- ENA2 (Na(+)-exporting P-type ATPase)
- FIG1 (Fig1p)
- FLC1 (putative flavin adenine dinucleotide transporter)
- FRP1 (Frp1p)
- FRP2 (Frp2p)
- FTR1 (high-affinity iron permease)
- FTR2 (Ftr2p)
- GEF2 (Gef2p)
- HAK1 (Hak1p)
- HAP5 (Hap5p)
- LSP1 (lipid-binding protein)
- MID1 (Mid1p)
- MNN2 (Mnn2p)
- MNR2 (putative Mg(2+) transporter)
- MRS2 (Mrs2p)
- NHX1 (bifunctional K:H/Na:H antiporter)
- PHO87 (SPX domain-containing inorganic phosphate transporter)
- PHO91 (Pho91p)
- PMA1 (H(+)-exporting P2-type ATPase)
- PMC1 (calcium-transporting ATPase)
- PMR1 (Ca(2+)/Mn(2+)-transporting P-type ATPase)
- POR1 (porin)
- PRA1 (Pra1p)
- RCH1 (Rch1p)
- SCO1 (Cu-binding protein)
- SIT1 (siderophore transporter)
- TOK1 (Tok1p)
- TOM40 (Tom40p)
- TRK1 (Trk1p)
- VCX1 (Vcx1p)
- VPS34 (phosphatidylinositol 3-kinase)
- WAL1 (actin-binding protein)
- ZCF20 (Zcf20p)
- ZRT1 (Zrt1p)
- ZRT2 (low-affinity Zn(2+) transporter)

GO term: monoatomic ion transport
The directed movement of a monoatomic ion into, out of or within a cell, or between cells, by means of some agent such as a transporter or pore. Monatomic ions (also called simple ions) are ions consisting of exactly one atom.
Identifier: GO:0006811
Parent terms: is a transport
Child terms with annotated genes: monoatomic cation transport (71); monoatomic anion transport (7); monoatomic ion transmembrane transport (18)
